microRNA set: synaptic vesicle coating (GO:0016183)
Species: Mus musculus
Database: miEAA, GO Annotations indirect mature

microRNAs (15):
mmu-miR-15a-5p mmu-miR-1943-5p mmu-miR-19b-3p mmu-miR-3473a mmu-miR-3062-5p mmu-miR-185-5p mmu-miR-3089-5p mmu-miR-882 mmu-miR-216a-5p mmu-miR-17-5p mmu-miR-1195 mmu-miR-5135 mmu-miR-124-3p mmu-miR-1843a-5p mmu-miR-136-5p
